# Phosphoribosylformylglycinamidine synthase deficiency

Organism: Homo sapiens
Source: Orphanet rare diseases and associated genes

Associated genes (1):
- PFAS (phosphoribosylformylglycinamidine synthase): disease-causing germline mutation(s), PMID:40421664

Identifier: ORPHA:708651
Parent terms: is a Disorder of purine metabolism; is a Neurometabolic disease; is a Other metabolic disease with epilepsy
